Cell type: Immune cell, Blood
Species: Mus musculus
Database: CellMarker 2.0
Cell Ontology: CL:0000738
Papers: PD-1 blockade improves Kupffer cell bacterial clearance in acute liver injury. The Journal of clinical investigation 2020 (PMID 33320839)
Tissue: Blood
Condition: normal

Marker genes (9):
- TCR-β: experiment (PMID 33320839)
- Cd4 (CD4 antigen): experiment (PMID 33320839)
- CD8: experiment (PMID 33320839)
- Ptprc (protein tyrosine phosphatase receptor type C): experiment (PMID 33320839)
- Klrb1c (killer cell lectin-like receptor subfamily B member 1C): reported as NK1.1; experiment (PMID 33320839)
- Cd3e (CD3 antigen, epsilon polypeptide): reported as CD3; experiment (PMID 33320839)
- Ly6c1 (lymphocyte antigen 6 family member C1): experiment (PMID 33320839)
- Itgam (integrin alpha M): experiment (PMID 33320839)
- Ly6g (lymphocyte antigen 6 family member G): experiment (PMID 33320839)
